Organism: Homo sapiens
Source: Harmonizome dataset NURSA Protein Complexes
Set type: protein complex
Association: protein-protein complex associations by identification of protein in complex recovered using IP-MS
Measurement: protein complex by immuno-precipitation followed by mass spectrometry

Genes (139):
ABI3, ACTG1, ACTG2, AHNAK, AKAP6, ANXA2, AP2M1, ARAF, ARHGAP1, ARHGEF6, ARHGEF7, ASH1L, C4B, CCT2, CCT3, CCT4, CCT7, CCT8, CEP170, CKAP5, CLASP1, CLASP2, CLINT1, CLIP1, CLTC,
CLTCL1, CNOT1, CNOT10, CNOT2, CNOT7, COPZ1, CSE1L, CUL2, DDB1, DDX17, DDX3X, DDX3Y, DDX5, DIAPH1, DIAPH3, DNM2, DSP, EEF1A1, EEF1A2, EIF3F, EIF4A1, EIF4A2, EIF4A3, EIF4G1, ETS2,
FIS1, GAPVD1, GIT1, GIT2, GLA, H2AC7, HDLBP, HNRNPU, HROB, HSP90AA1, HSP90AB1, HSP90B1, HSPA1B, HSPA1L, HSPA2, HSPA5, HSPA6, HSPA8, HSPD1, IARS1, IPO5, IQGAP1, KDM1A, KIF11, LARS1,
MAD1L1, MARS1, MKI67, MYH9, NAT10, NDRG1, NIBAN2, NPM1, NRP2, NUCLEOLIN, NUDC, NUMA1, NUP93, PATL1, PCBP1, PCBP2, PCBP3, PDCD6IP, PDIA3, PDXDC1, PFKP, PKP3, PLCL1, PLIN3, PLOD1,
PLOD2, POLDIP3, PUM1, RACGAP1, RFC4, RPL10A, RPL11, RPL12, RPLP1, RPLP2, RUVBL2, SCYL2, SEPTIN9, SND1, SPACA7, SPAG5, SPAG9, SQSTM1, TANC1, TARDBP, TBCA, TMPO, TOP2A, TRIM21, TRIP13,
TTN, TUBA1C, TUBA3E, TUBB, TUBB2A, TUBB4B, TUBB6, UBA52, UBAP2L, USO1, VIM, WDCP, XPO1, ZNF717

Gene list: CBC331 (ARAF)
